Curated Gene Ontology annotations of one organism
Evidence codes: ISS sequence or structural similarity

mitochondrial inner membrane (cellular component, GO:0005743)
- MT-CYB (Cytochrome b): located in, ISS

Organism: Ptenochirus jagorii
